Organism: Homo sapiens
Source: ENCODE eCLIP, as collected in the RBP Gene Set Collection v1.0
Content: genes whose RNA carries reproducible eCLIP peaks of the protein in the named cell line

Bound RNAs (391):
ABCA1, ACACA, ACVR2B, ADAR, AFG2A, AGAP1, AGPAT3, AGRN, AKAP9, AKT1, ALB, ALDOA, AMZ2, ANKHD1, ANKHD1-EIF4EBP3, ANKRD11, ANKRD17, ANKRD18A, ANP32A, ANXA5, APEX1, ARAP1, ARF3, ARHGEF10L, ARID3A,
ASMTL-AS1, ASPSCR1, ATP11A, ATP6V0A1, BAX, BAZ1B, BCAR1, BCOR, BDH1, BIRC6, BLTP1, BLTP2, BMP4, BPTF, BRD2, BRWD3, BST2, BTAF1, BZW1, C12orf57, C14orf119, C22orf39, CABIN1, CACYBP, CAD,
CALM1, CAPN15, CARHSP1, CCDC88A, CCDC93, CCT3, CDK12, CEBPB, CELF1, CEP192, CEP250, CEP350, CEP72, CHD2, CHD4, CHD6, CHD7, CHMP4A, CHRD, CIC, CKS2, CMC2, CMIP, CNOT1, CNPY2,
COL18A1, COL27A1, COL4A5, CRNKL1, CRTC1, CSNK1G2, CTBP1, CTNNB1, CUTA, CXADR, DANCR, DAZAP1, DBI, DCTN1, DDX42, DICER1, DIP2A, DIP2C, DLG5, DNAJC7, DOCK1, DRD4, DST, DYNC1H1, EHBP1,
EHMT1, EHMT2, EIF4G1, EIF5B, EOLA2-DT, EP300, ERC1, ERF, ERO1A, FAM120B, FAM169A, FAM193A, FAM27E3, FAM91A1, FANCA, FLOT2, FMNL2, FNDC3A, FOXA1, FOXK1, FRAS1, GALM, GCH1, GCN1, GLYCTK,
GON4L, GPAM, GPC3, GREB1, GRTP1, GSE1, GTF3C1, H1-2, H2AZ1, H2BC11, H2BC4, H2BC8, HCFC1, HDAC4, HECTD1, HECTD4, HELLS, HERC1, HERC2, HIRA, HK2, HNRNPD, HNRNPUL2, HNRNPUL2-BSCL2, HPCAL1,
HS3ST3B1, HSP90AA1, HSPA4, HSPA5, HSPG2, HUWE1, IDH1, IGF2R, ILF2, INSR, IQGAP2, ITPR2, IWS1, KAT7, KDM3A, KIDINS220, KMT2B, KMT2C, KMT2D, KNTC1, KTN1, LAMA5, LAMB1, LIN54, LINC00115,
LINC00511, LRBA, LRMDA, LRP1, LRP6, LRRC27, LUC7L3, LZTS2, MACF1, MAD1L1, MAGI1, MALRD1, MAPK1, MDH1, MDN1, MED13, MED13L, MED16, MINK1, MKKS, MLLT10, MMADHC, MNAT1, MON2, MOV10,
MPRIP, MREG, MRPS5, MSH2, MSI2, MSL2, MYCBP2, MYL12A, MYL6, MYL6B, NBAS, NCOR1, NDUFC2, NDUFC2-KCTD14, NEU4, NFAT5, NINL, NIPBL, NOL4L, NPIPA6, NPIPB4, NPIPP1, NUCKS1, NUP210, NXN,
OSBPL8, P2RY8, P3H1, PAH, PBX2, PCBD2, PCGF3, PCGF3-AS1, PCNA, PCNX1, PCNX3, PDXDC2P, PDXDC2P-NPIPB14P, PECR, PEG10, PELP1, PEPD, PGC, PHF14, PHIP, PIAS4, PIEZO1, PKD1, PKD1P1, PKD1P2,
PKD1P5, PKD1P6, PKD1P6-NPIPP1, PKP4, PLXNB1, PLXND1, PNN, PPIP5K2, PPM1G, PPP1CB, PPP1R12C, PRC1, PRKCSH, PRKDC, PRP4K, PRPF40A, PRPF8, PRRC2A, PRRC2B, PSMD14, PSME4, PSPC1, PTK2, PTP4A1, PTP4A3,
PTPRM, PTPRN2, QRICH2, RABL6, RALGAPA1, RALGAPB, RBM26, RBM5, RC3H1, RIF1, RILPL1, RNF123, RNF167, RNF213, RNF26, RNF31, RNU6-9, RNU7-1, RPH3AL, RPS27L, RPS6KA3, RRM2, RSRC2, RTEL1, RTEL1-TNFRSF6B,
RTF2, RUVBL1, RXRA, SAR1A, SBNO2, SCARB1, SEC14L1, SEC16A, SEC61G, SEPTIN9, SERPINF2, SETD5, SF3B3, SFPQ, SFSWAP, SFT2D1, SFXN1, SHPRH, SKI, SLC1A5, SLC66A2, SLC7A5, SMC3, SMG1, SNHG14,
SNORD3B-1, SRCAP, SSB, SSRP1, STIP1, STXBP4, SUPT16H, SUPT6H, SUZ12P1, SZT2, TAF4, TAF7, TAFA5, TARBP1, TBC1D16, TBC1D22A, TBCA, TBX2-AS1, TCEA2, TGOLN2, THOC2, TLK1, TLN1, TMEM14C, TMEM98,
TNKS, TNS3, TOM1, TPM3, TPX2, TRIM71, TRIO, TTC17, TTC3, TXN, TYK2, UBE2K, UBE3C, UBR4, UGGT1, UICLM, USP24, USP31, USP34, USP9X, UTP20, UTRN, UVRAG, VAPA, VAV2,
VCP, VPS13A, VPS13B, VPS13C, VPS13D, WDFY3, WDR4, WNK2, XXYLT1, ZFPM1, ZMIZ1, ZNF12, ZNF503-AS2, ZNF516, ZNF787, ZNF91

RNA-binding protein and cell line: EIF3D HepG2
